MSMB (Homo sapiens): relations recorded in MSigDB transcription factor motif sets

MSMB has its expression controlled by FOXF2; FOXO1; FOXO4; FOXQ1; HNF1A; RFX1; RUNX1; SP1.